Organism: Homo sapiens
Source: miEAA, miRTarBase mature

microRNAs (7):
- hsa-miR-20a-5p
- hsa-miR-20b-5p
- hsa-miR-93-5p
- hsa-miR-335-5p
- hsa-miR-17-5p
- hsa-miR-519d-3p
- hsa-miR-106b-5p

microRNA set: C14orf28
